positive regulation of cellular biosynthetic process (GO:0031328)
Caenorhabditis elegans, WormEnrichr library GO Biological Process AutoRIF

Set type: genes linked to the term through PubMed papers that mention both

Genes (48):
- med-1 (GATA-type domain-containing protein)
- unc-8 (Degenerin unc-8)
- daf-15 (Raptor N-terminal CASPase-like domain-containing protein)
- hsp-4 (Endoplasmic reticulum chaperone BiP homolog;Heat shock 70 kDa protein D)
- unc-29 (Acetylcholine receptor subunit beta-type unc-29)
- dsh-2 (DiSHevelled related)
- daf-4 (Cell surface receptor daf-4;Serine/threonine-protein kinase receptor;receptor protein serine/threonine kinase)
- fpn-1.1 (Solute carrier family 40 member)
- cpr-1 (Gut-specific cysteine proteinase)
- nrde-2 (Nuclear exosome regulator NRDE2)
- unc-38 (Acetylcholine receptor subunit alpha-type unc-38)
- elt-2 (Transcription factor elt-2)
- dre-1 (F-box domain-containing protein;F-box protein dre-1)
- egl-1 (Programmed cell death activator egl-1)
- unc-2 (Voltage-dependent calcium channel type A subunit alpha-1)
- tax-6 (Serine/threonine-protein phosphatase 2B catalytic subunit)
- end-1 (GATA-type domain-containing protein)
- wrm-1 (Armadillo repeat-containing protein wrm-1)
- sma-6 (Serine/threonine-protein kinase receptor sma-6)
- wee-1.3 (Membrane-associated tyrosine- and threonine-specific cdc2-inhibitory kinase wee-1.3)
- sek-1 (Dual specificity mitogen-activated protein kinase kinase sek-1)
- pal-1 (Homeobox protein pal-1)
- pmk-1 (Mitogen-activated protein kinase pmk-1)
- zyg-1 (putative serine/threonine-protein kinase zyg-1)
- mrp-1 (ABC-type glutathione-S-conjugate transporter)
- pop-1 (Protein pop-1)
- end-3 (GATA-type domain-containing protein)
- nrde-1 (Dynein regulatory complex subunit 7;SWIM-type domain-containing protein)
- hsp-6 (Heat shock protein hsp-6)
- fbf-2 (Fem-3 mRNA-binding factor 2)
- daf-3 (Smad protein daf-3)
- sys-1 (Beta-catenin homolog sys-1)
- blmp-1 (B lymphocyte-induced maturation protein 1 homolog)
- clec-60 (VWFA domain-containing protein)
- nrde-4 (ANK_REP_REGION domain-containing protein)
- daf-12 (Nuclear hormone receptor HR3;Nuclear hormone receptor family member daf-12)
- daf-5 (Ski protein homolog)
- glp-1 (glp-1/Notch intracellular domain)
- dbl-1 (Protein dbl-1)
- daf-16 (Forkhead box protein O)
- nrde-3 (Nuclear RNAi defective-3 protein)
- apr-1 (Adenomatous polyposis coli protein;Adenomatous polyposis coli protein-related protein 1)
- mig-5 (Segment polarity protein dishevelled homolog mig-5)
- unc-55 (Nuclear hormone receptor unc-55)
- unc-63 (Acetylcholine receptor subunit alpha-type unc-63)
- elt-7 (Transcription factor elt-7)
- skn-1 (BZIP domain-containing protein;Protein skinhead-1)
- arf-6 (ADP-ribosylation factor 6)
